Organism: Homo sapiens
Source: Harmonizome dataset GeneSigDB Published Gene Signatures
Set type: PubMedID
Association: gene-PubMedID associations by PubMedID of publication reporting gene signature
Measurement: association by data aggregation

Genes (14):
HOXB2, GALNT3, LYPD1, TSPAN1, CFB, RAMP3, SLPI, ELF3, FGF18, OPCML, STK4, PAX8, CDH1, NAPSA

Set: 16969345-Table2Malignant
Study: PMID:16969345
Link: http://genesigdb.org/genesigdb/signaturedetail.jsp?signatureId=16969345-Table2Malignant
